Organism: Rattus norvegicus
Source: PathWhiz, Enrichment Map gene sets
Note: members projected from human orthologs

Genes (5):
- Cyp2b2 (cytochrome P450, family 2, subfamily b, polypeptide 2)
- Cyp2d4 (cytochrome P450, family 2, subfamily d, polypeptide 4)
- Slc22a1 (solute carrier family 22 member 1)
- Ugt1a9 (UDP glucuronosyltransferase family 1 member A9)
- Ugt2b7 (UDP glucuronosyltransferase family 2 member B7)

Pathway: Tramadol Metabolism Pathway
Identifier: PW000613
